# detection of chemical stimulus

Organism: Mus musculus
Source: Gene Ontology annotations
Aspect: biological process
Further genes annotated only to more specific terms: 1236
Evidence codes: IMP mutant phenotype

The series of events in which a chemical stimulus is received by a cell and converted into a molecular signal.

Genes annotated directly (1):
- Drgx (dorsal root ganglia homeobox): acts upstream of or within, IMP PMID:11498051

Identifier: GO:0009593
Synonyms: chemoperception; detection of chemical substance
Parent terms: is a detection of stimulus; part of response to chemical
Child terms with annotated genes: detection of hypoxic conditions in blood by chemoreceptor signaling (2); detection of carbon dioxide (1); detection of oxygen (3); detection of calcium ion (12); detection of molecule of bacterial origin (14); detection of molecule of fungal origin (1); detection of chemical stimulus involved in sensory perception (1204)
